GO term: non-sequence-specific DNA binding, bending
Species: Mus musculus
Database: Gene Ontology annotations
Description: The activity of binding selectively and non-covalently to DNA in a sequence-independent manner and distorting the original structure of DNA, typically a straight helix, into a bend, or increasing the bend if the original structure was intrinsically bent due to its sequence.
Identifier: GO:0044378
Synonyms: DNA bending involving non-sequence-specific DNA binding
Parent terms: is a DNA binding, bending
Aspect: molecular function
Evidence codes: IEA electronic annotation; ISO sequence orthology; ISS sequence or structural similarity

Genes annotated directly (3):
- Hmgb2 (high mobility group box 2): enables, ISS
- Parp1 (poly (ADP-ribose) polymerase family, member 1): enables, ISO
- Sap30l (SAP30-like): enables, ISS; IEA; ISO
